SLC25A16
Homo sapiens, Enrichr library BioPlex 2017

Set type: proteins that physically interact with the named protein or belong to its complex
Resource: http://bioplex.hms.harvard.edu/

Genes (13):
PDCD1, PPP6R2, CD79B, TPP1, SYP, EDEM2, DKK3, FAM131B, HLA-DPA1, CNDP1, TOR1AIP2, NRG1, RNF126
